Organism: Homo sapiens
Source: miEAA, miRPathDB Reactome mature

microRNAs (1):
- hsa-miR-3127-5p

microRNA set: Synthesis of IP2 IP and Ins in the cytosol
